Gene set: SMAD5 human tf ARCHS4 coexpression
Species: Homo sapiens
Database: Enrichr library ARCHS4 TFs Coexp
Set type: genes whose expression correlates most with the named gene across public RNA-seq samples
Resource: http://amp.pharm.mssm.edu/archs4

Genes (299):
CLTC, PANK3, SUV39H2, RCN1, NCAPG, NUDT16L2P, SKIC3, ARL5B, ZNF451, SYDE2, TPR, FAT1, MAP4K3, VEZF1, NOC3L, ICE2, USP34, RLIM, FRS2, KIF23, GNG12, CKAP5, NAA50, RO60, ETNK1,
ZNF711, DHX15, GAN, ROCK2, ZNF479, MSH6, DESI2, MAD2L1, KANSL2, CD200R1, DNM1L, RANBP2, BMPR1A, RMND5A, NUP133, ARPP19, PTPRG, BAG5, IARS1, CTNND1, CBX5, CTNNB1, PTAR1, TBL1XR1, HACD3,
DCUN1D1, DOCK1, EIF4B, QSER1, NEK2, SAR1B, XPOT, EIF4E, ZNF93, MPDZ, HMGA2, RP11-355K23B.1, MYO1B, STYX, RDX, SSR3, LAPTM4B, PIK3C2A, LRIG2, ANKRD50, BPNT2, ST13, TMEM237, SLC35F5, CSTF3,
DEPDC1, SHLD2, EIF3E, PTPN14, BMAL1, PRICKLE2, LRP6, LIFR, SPIN1, REV3L, MARCKS, RARS1, LONRF1, GOLGA4, CKAP2, HYCC1, PTPN11, SLC36A4, CHM, COPB1, LPP, PDIK1L, TMEM263, SLC30A5, ZNF169,
NEDD1, CPSF3, UBA2, WASL, GINS1, AC087650.1, HACE1, SPRED1, CANX, SERBP1, ZNF24, TMEM135, KLHL27, METTL15, PRMT3, ZNF14, RYK, NUCKS1, SMC5, FZD6, ADGRL2, TXNRD3, MARCHF7, SYNJ2BP, CSNK1A1,
CPNE3, CSNK2A1, PRMT9, KIF14, NCKAP1, AMOTL1, IDE, PHIP, RP11-397E7.4, RNF217, LARS1, HSP90B1, RACGAP1, AASDHPPT, ITGAV, TASOR, YES1, FBXO3, ZNF566, TEAD1, AC022153.1, LAMC1, ZFR, PIKFYVE, BRWD1,
CAND1, FEM1C, LGR4, SMURF2, SEPTIN2, ARHGAP5, RND3, FNDC3B, IGLL3P, MBTD1, BBX, TM9SF3, AC118758.1, EVI5, MIB1, ASPM, TMEM185A, KIF11, HMBOX1, MAGT1, G3BP1, TJP1, VDAC1P4, EXO1, ARHGAP12,
FAM135A, CHRFAM7A, GMCL1, CHIC1, HAUS6, EARS2, TWF1, UBL3, CCNG1, IMPACT, EPRS1, PCDH18, MID1, LYRM2, CCDC121, GHSR, RRN3, USP6NL, PAWR, NUP43, TNPO1, RPRD1A, RAPH1, MTX3, MYH10,
FEM1B, TARS1, FERMT2, IPO7, GJC1, GLO1, TUSC1, ABCD3, PLOD2, FUBP1, CSE1L, CAMSAP2, EIF1AX, MORF4L2, CTNNAL1, RASSF8, RB1CC1, TBCEL, ZNF260, CLIC4, ZNF518B, ZNF780B, PCNX4, MZT1, SEPTIN10,
HDX, KCNMB2, NUP155, ST13P6, GMPS, TOM1L1, XPO1, GAS2L3, GPX8, ARRDC3, RIMOC1, SOCS4, DST, ECT2, ABHD17B, WWC2, MCC, PGM3, USP39, PKN2, LRRC58, ARHGAP42, SLAIN2, CENPE, IPO5,
SMC4, RP11-64D22.1, LINC00265-2P, BZW1, RIF1, CFAP97, ERI2, CUL4B, NRIP1, URI1, UQCC6, LARP4, EPB41L5, CALU, PHF10, SLC38A2, GALNT1, PLS3, TDH, C8orf33, HSPA13, G2E3, SACS, ASCC3, PTPN13,
EXOC5, FKBP14, ARL5A, CBFB, MTHFD2L, GPC6, ARID2, NR1D2, RAB22A, CPSF2, SLC16A1, TOP2A, CENPC, KIF5B, PARP4P1, SMARCAD1, TAOK1, FBXO30, YAP1, NECTIN3, NEO1, CDK1, ZBTB44, RHOBTB3
